Gene-disease associations from all sources, text mining included, DisGeNET
Organism: Homo sapiens

Anterior epistaxis: F10
Anterior knee pain: CFP
Anterior lenticonus: COL4A5, COL4A3, COL4A4
Anterior pituitary dysgenesis: ARID2
Anterior pituitary hormone deficiency: PROP1, VCAM1
Anterior plagiocephaly: TBC1D24
Anterior polar cataract 2: TP53
Anterior radial head dislocation: IFITM5
Anterior rib punctate calcifications: LBR
Anterior rounding of vertebral bodies: TBX15
Anterior sacral meningocele: MNX1, VANGL1
Anterior segment ischemia: PLXNA2, SCD
Anterior segment of eye aplasia: FOXE3
Anterior tibial bowing: SOX9
Anterior wedging of L1: ARSB
Anterior wedging of L2: ARSB
Anterior wedging of T11: BGN
Anterior wedging of T12: BGN
Anteriorly displaced genitalia: WNT7A
Anteriorly placed odontoid process: FLNA, DKK1
Anterolateral radial head dislocation: GPC6
Anteroseptal Myocardial Infarction: GC
Anteroseptal infarction: ACE
Anthracosilicosis: FOLH1, IL1B, IL6, IL12B, VEGFA
Anti-D isoimmunization affecting pregnancy: RHD, RSRP1
Anti-MAG neuropathy: B3GAT1, HLA-DRB1, IL6, IL10, MAG
Anti-PIT-1 Antibody Syndrome: POU1F1, SLC20A1, SIAE
Anti-cyclic citrullinated peptide antibody: BTNL2, TSBP1-AS1
Anti-cyclic citrullinated peptide antibody level: BTNL2, TSBP1-AS1
Anti-glutamic acid decarboxylase antibody positivity: ITCH
Anti-liver cytosolic antigen type 1 antibody positivity: FOXP3
Anti-multiple nuclear dots antibody positivity: NTRK2
Anti-neutrophil cytoplasmic antibody positive vasculitis: ETS1, PRTN3
Anti-nuclear antibody measurement: CYP21A2, HLA-DRB9, SKIV2L
Anti-plasmin deficiency, congenital: SERPINF2
Anti-polysaccharide antibody deficiency: BTK
Anti-thyroid peroxidase antibody positivity: ADA, FOXP3, ITCH
Antibody Deficiency due to Defect in CD19: CD19, RABEP2
Antibody measurement (procedure): F13A1, HLA-DQB1, HLA-DRB1, RGS6, LRIG1
Anticipatory nausea: FAAH, PPARA
